# regulation of aerobic respiration

Organism: Homo sapiens
Source: Harmonizome dataset GO Biological Process Annotations 2025
Set type: biological process
Association: gene-biological process associations from curated gene annotations
Measurement: association by literature curation

Genes (15):
- ACTN3 (actinin alpha 3)
- AK4 (adenylate kinase 4)
- MACROH2A1 (macroH2A.1 histone)
- SHMT2 (serine hydroxymethyltransferase 2)
- ABCD1 (ATP binding cassette subfamily D member 1)
- ARL2 (ARF like GTPase 2)
- IDE (insulin degrading enzyme)
- PINK1 (PTEN induced kinase 1)
- NOP53 (NOP53 ribosome biogenesis factor)
- TEFM (transcription elongation factor, mitochondrial)
- ATP7A (ATPase copper transporting alpha)
- VCP (valosin containing protein)
- CBFA2T3 (CBFA2/RUNX1 partner transcriptional co-repressor 3)
- UQCC2 (ubiquinol-cytochrome c reductase complex assembly factor 2)
- SLC25A33 (solute carrier family 25 member 33)

Link: http://amigo.geneontology.org/amigo/term/GO:1903715
